Organism: Xenopus tropicalis
Source: Alliance of Genome Resources disease annotations
Evidence codes: IEA electronic annotation

Associated genes (1):
- lztr1 (leucine zipper like post translational regulator 1): implicated via orthology, IEA based on LZTR1 (Hsa), Lztr1 (Mmu)

Disease: Noonan syndrome 10
A Noonan syndrome that has material basis in heterozygous mutation in the LZTR1 gene on chromosome 22q11.
Identifier: DOID:0060588
Synonyms: AUTOSOMAL RECESSIVE NOONAN-LIKE SYNDROME DUE TO COMPOUND HETEROZYGOUS VARIANTS IN LZTR1; NS10
Parent terms: is a autosomal dominant disease; is a Noonan syndrome
